Organism: Homo sapiens
Source: GenCC gene-disease validity submissions

Genes (1):
- TTC7A (tetratricopeptide repeat domain 7A): strong (autosomal recessive, Ambry Genetics); definitive (autosomal recessive, ClinGen) PMID:23423984 PMID:23830146; supportive (autosomal recessive, Orphanet) PMID:24417819 PMID:25174867

Disease: multiple intestinal atresia
Identifier: MONDO:0009465
